Organism: Mus musculus
Source: miEAA, miRTarBase mature

microRNAs (8):
mmu-miR-466f-3p, mmu-miR-466i-3p, mmu-miR-329-3p, mmu-miR-369-3p, mmu-miR-30e-5p, mmu-miR-340-5p, mmu-miR-374c-5p, mmu-miR-362-3p

microRNA set: Pde4dip
